# AP-2 adaptor complex binding

Organism: Mus musculus
Source: Gene Ontology annotations
Aspect: molecular function
Evidence codes: IBA biological aspect of ancestor; IDA direct assay; IEA electronic annotation; IMP mutant phenotype; ISO sequence orthology; ISS sequence or structural similarity

Binding to an AP-2 adaptor complex. The AP-2 adaptor complex is a heterotetrameric AP-type membrane coat adaptor complex that consists of alpha, beta2, mu2 and sigma2 subunits and links clathrin to the membrane surface of a vesicle. In at least humans, the AP-2 complex can be heterogeneric due to the existence of multiple subunit isoforms encoded by different alpha genes (alphaA and alphaC).

Genes annotated directly (12):
- Aak1 (AP2 associated kinase 1): enables, ISS; IBA; ISO
- Arrb1 (arrestin, beta 1): enables, ISO
- Bmp2k (BMP2 inducible kinase): enables, IBA
- Dab2 (disabled 2, mitogen-responsive phosphoprotein): enables, IDA PMID:12234931
- Fcho1 (FCH domain only 1): enables, ISO; IEA
- Gabrb3 (GABRB3, gamma-aminobutyric acid type A receptor subunit beta 3): enables, ISO
- Hip1 (huntingtin interacting protein 1): enables, IEA; ISO
- Ldlrap1 (low density lipoprotein receptor adaptor protein 1): enables, ISS; IEA; ISO
- Lmbrd1 (LMBR1 domain containing 1): enables, IMP PMID:24078630
- Otof (otoferlin): enables, IDA PMID:23719817; IBA
- Sidt2 (SID1 transmembrane family, member 2): enables, IDA PMID:28724756
- Tbc1d5 (TBC1 domain family, member 5): enables, IEA; ISO

Identifier: GO:0035612
Parent terms: is a protein-containing complex binding
